Organism: Homo sapiens
Source: ChEA3 tissue library, heart
Content: genes co-expressed with the factor in samples of this tissue

Co-expressed genes (300):
EGR1, EGR2, DUSP2, NR4A2, ZG16, NR4A3, ASTL, NR4A1, ATF3, RP11-5P18.10, ZNF331, DNAJB1, FOS, SELE, BCAS2, ZFP36, TRIM74, TP53TG5, PPP1R15A, JUN, OTUD1, HSPA1B, RPS15AP16, LINC02572, CXCL2,
HSPH1, CD83, CSRNP1, ZFAND2A, RND1, ADH7, BNIPL, JUNB, HSPA6, C2CD4B, CD180, AOC2, HSPA1A, RP11-383F6.1, MCL1, PTGS2, SIRT4, OTUD7A, HBEGF, TIPARP, IER2, CLK1, RPL32P1, DNAJA4, DNAJB4,
DUSP1, ARC, GADD45B, SLC19A2, CH507-42P11.8, HSP90AA1, GEM, AC007325.1, HADHAP1, PIGA, GCH1, FUT1, POM121L7P, MAFF, BAG3, NFKBIZ, LAG3, RP11-460E7.8, KLF4, PRMT9, GPR3, CYP1A1, CSF3, MRPL37P1, FOSL2,
BHLHE40, SECTM1, SOCS3, TECRP1, CH17-296N19.1, CHMP4BP1, GIPC2, RPL7P49, RP11-344N10.4, TENT5A, NFIL3, CREB5, DUSP8, BTG2, USP9YP21, GOLGA8J, CX3CL1, CD69, KLF6, CXCL3, TRIB1, HSPD1, POMZP3, HES1, IER5,
TOB1, ZFP36L2, HELZ2, BEST1, CCDC127, IL32, RHOB, SOX7, FRG2C, IMMP1LP1, FN3K, NRARP, DCUN1D3, CCL4, KRT8P41, SLC5A4, TSPYL2, ZNF658B, OASL, OPHN1, USP2, CCL8, ARMCX1, IFIH1, SOX9,
SNHG28, MARK2P8, RASD1, EGR3, ITPRIP, JUND, FAHD2CP, DGKD, CXCL11, SMG1P4, LEKR1, ZC3H12A, RRAD, BIRC3, RNF122, TNFSF9, RP11-467H10.1, SLAMF1, CLEC1A, ARID5B, SKIC8, ADCYAP1R1, HMGN2P19, MIDEAS, ADRB2,
KLF10, DHRS12, APBB3, FAM43A, GLA, DDX39B, CHORDC1, SLC6A1, ADAMTS4, ZNF628, CCN1, CTD-2521M24.13, NDUFS7, RGS1, UBC, H2BC21, RP11-641C17.2, H4C16, SLC6A10P, PTGER4, KLK14, SCUBE2, SERTAD1, AC055733.1, ACTR3B,
ZNF324B, USP36, ICAM1, ARIH2OS, MRPL55, MYO15B, CNTN3, MMP19, AGTR2, CTD-2006C1.13, ZGPAT, SETP5, RP11-478C6.1, PUS1, SEPTIN1, HNRNPA1P9, ABCF3, HES5, BRD2, GBP1P1, NAP1L5, RP11-578F21.6, HMGN1P14, PELI1, MTND5P12,
AC011330.5, RETN, AD000671.6, RP11-475E11.9, FAM81A, DBP, CSKMT, GTF2H2C_2, SEMA4A, ZFAND5, ABCB5, CTD-2554C21.1, CLDND2, C12orf57, TAF1L, C19orf48P, GPR84, CCDC9, RP11-701H24.9, U2AF1, SEPTIN7P9, CD7, SCRT1, RP11-468O2.1, PPM1N,
RPS19P3, TNFSF13B, FOXO3B, DPF3, GPR35, C17orf67, RP11-814E24.1, IHO1, RP11-309L24.4, RFESD, UBAP2, RP11-93O17.2, UBE2O, NOP58, EOLA1, SRSF5, DNAAF3, ITM2A, EIF1AX, RBMX, DAAM1, NEURL3, RANBP1, WBP1, TMEM35A,
ILKAP, H2AC25, P2RY13, SHANK3, CTC-454I21.3, FBXO39, H4C15, SLC9B1, ACSM1, ANKRD37, EIF4A2, RASIP1, CYB5D2, TCAF1P1, NFKBIA, TMC4, MAP2K4P1, AC004980.7, IL10, H2BC6, PLSCR1, IRF1, AHSP, UST, CDKL1,
APOLD1, SUMO2P17, FAM110B, TENT4A, RGS2, TMEM45B, RP11-43P5.1, RPS2P45, LCP2, SCARF1, MFSD8, SOX3, C11orf96, CHST5, KCNMB2, H3C10, SLC23A1, CEACAM1, MTHFR, RBM24, THBD, SFXN5, AC104389.1, PABIR3, ADGRF3

Transcription factor: FOSB (FosB proto-oncogene, AP-1 transcription factor subunit)
